GO term: testosterone dehydrogenase (NAD+) activity
Species: Xenopus tropicalis
Database: Gene Ontology annotations
Description: Catalysis of the reaction: testosterone + NAD+ = androst-4-ene-3,17-dione + NADH.
Identifier: GO:0047035
Synonyms: testosterone 17-beta-dehydrogenase (NAD+) activity; testosterone 17b-dehydrogenase activity
Parent terms: is a 17-beta-hydroxysteroid dehydrogenase (NAD+) activity
Aspect: molecular function
Evidence codes: IBA biological aspect of ancestor; IEA electronic annotation

Genes annotated directly (3):
- dhrs9 (dehydrogenase/reductase (SDR family) member 9): enables, IBA
- hsd17b10 (hydroxysteroid (17-beta) dehydrogenase 10): enables, IEA
- hsd17b8 (hydroxysteroid (17-beta) dehydrogenase 8): enables, IEA
